Organism: Homo sapiens
Source: Human Phenotype Ontology gene annotations

Genes with this phenotype in their diseases (3):
- POPDC2 (popeye domain cAMP effector 2): Cardiac Conduction Disease with or without Dilated Cardiomyopathy 2 (OMIM:621367, 1/3)
- TGFB3 (transforming growth factor beta 3): arrhythmogenic right ventricular dysplasia 1 (OMIM:107970, 1/2)
- TNNT1 (troponin T1, slow skeletal type): nemaline myopathy 5B, autosomal recessive, childhood-onset (OMIM:620386, 3/4)

Phenotype: Fatty replacement of ventricular myocardial tissue
Presence of an increased amount of fat tissue within a cardiac ventricle with corresponding reduction of muscle tissue.
Identifier: HP:0031317
Synonyms: Fatty infiltration of cardiac ventricle; Intramyocardial fat infiltration
Parent terms: is a Abnormal myocardium morphology
